Transcription factor: MNX1 (motor neuron and pancreas homeobox 1)
Species: Homo sapiens
Database: ChEA3 tissue library, urinary
Content: genes co-expressed with the factor in samples of this tissue

Co-expressed genes (300):
SMIM45, MAPK8IP2, ISL2, RP11-578F21.10, KIF26A, ZNF282, INSM1, FSCN1P1, URB2, RP11-2C24.5, MBD3, HMX1, TUBBP1, RPSAP46, RPS26P28, EEF1GP5, RP11-627K11.1, TCAF1P1, RPSAP4, TUBB8P4, GAPDHP2, H2AC3P, PBX2P1, ELK2AP, RP11-12D5.5,
AC003002.4, NLE1, GTPBP3, FNDC8, RPL27AP5, ZNF687, RP11-125H8.1, CTD-2571E19.3, FOXO3B, RP11-254A17.1, EPHA8, RPSAP2, AC003006.7, RCC2P7, E2F1, ETF1P1, PHB1P3, FOXB1, RP3-347M6.2, NPM1P14, LRFN1, FEM1AP2, RPS2P6, RPS2P48, P2RY11,
SUV39H1, LRP3, RP11-424C20.2, PRRC2A, RP11-454K7.2, CTD-2375G15.1, RPL4P5, TLX3, ATP1A3, PHB1P11, XRCC3, RP11-335F8.2, RP11-90H3.1, NKX2-4, METTL8P1, ZNF536, RP11-778D9.4, TMEM105, FKRP, RP11-206P5.2, MIEF1, LHFPL4, PROB1, EDC3, CCDC166,
CTB-33G10.1, AC103564.6, HMGB2P1, SCAF1, TWNK, RP11-289I10.2, NOC2LP2, PRELID3BP6, TBPL2, FKBP4P6, FASTK, GBX2, RP3-337H4.6, BAK1P2, ABHD17AP5, HASPIN, TBL3, CHERP, RP11-545M17.3, CERS1, RP11-476M19.1, LRRC47, SLC25A1P3, EEF1A1P2, NF1P5,
E2F2, TUBB8P8, MAP1S, GDF1, CICP9, XRCC6P5, YY1, FZD9, CBX6, ZC3H4, ZNF574, FCGR2A, EIF4A1P7, HERC2P10, EEF1A1P8, AJM1, SOWAHD, ACTBP8, TUBBP10, GNG13, ZNF598, RP11-108F13.2, AC037459.4, ARHGDIA, NXT1P1,
NOC2L, AP000354.2, KMT2B, ZNF703, RSPH6A, RPL7P54, KRT18P17, NBPF17P, NPTX1, ACTMAP, MAP3K10, KCTD15, YAP1P1, BSN, PAICSP6, RP11-528A10.1, FMR1, RP11-889L3.1, SBF1, RP11-621H8.2, GEMIN4, FAM90A14, AC002069.5, RP11-561B11.1, NTN3,
NOXO1, AC093698.1, AC012354.8, GJC2, JPH3, RP1-232L24.4, DPF1, UPF3AP1, GBP1P1, EN2, ZIC2, PKNOX2, GJD2, TIGD5, ESPL1, RPS7P1, DHX37, HRK, CDC20P1, RASL10B, ADIPOR1P2, BTF3P4, PKD1P6, LMTK2, SP9,
SOCS7, ASPNAT, YTHDF2P1, DAXX, RP11-14K2.1, MLNR, CTU1, POLD1, RP3-425P12.4, RP11-863N1.4, RP11-439L8.2, POU5F1P2, MYCLP2, GALR2, RNPS1P1, FKBP4P7, TNRC18P3, RPL5P1, DMBX1, HNRNPCP6, PRR18, CHCHD2P6, ZNF646, BCOR, PPP1R26P1,
BICC1, FOXR1, RP13-582O9.6, CICP13, CSNK1G2P1, ESRRAP1, DHX30, ICAM4, RP11-278L15.6, CICP26, ABCD1P3, JPH1, AC079250.1, HMX3, BRSK2, RP11-710M11.1, ELMO2P1, RPL3P11, CYCSP12, DMRTA2, AP002414.1, BCLAF1P2, DUS3L, ZNF646P1, CTD-3148I10.9,
ENTR1, MED26, DLX4, SLX9P3, GGN, CASKIN1, ZBED4, RP1-152L7.8, RP11-435F17.1, PKN1, DNAAF5, NBPF25P, KCNC1, PFAS, RP11-60C6.3, CTD-3233P19.7, RPL7AP73, FAM90A5, IGF2BP1, AP001331.1, KIF4B, RBM20, TAF5L, PIN1P1, CDT1,
CHCHD2P11, RP11-395C17.1, MRPS16P2, SPHAR, ADNP2, GSC2, RP11-548K12.10, CICP17, ZNF142, CAPN15, LINC02693, DUX4L21, AC009299.5, DNAJB5P1, PRRT4, LRFN3, GUCA1B, SCAND3, RP11-134K1.2, TLE3, AK4P5, ENTREP3, BARHL1, FOXI3, SLC2A3P1,
TPI1P1, FOXD1, PAK4, WIZ, NUS1P3, HCFC1, RPS6P22, RPL9P18, OR7E33P, TMEM201, SETD1A, RP5-1107A17.2, HIC2, UTF1, GRPEL2P3, ATP5MF-PTCD1, RPL3P8, ZXDA, RIMS4, MAPK6P4, GAPDHP20, CNN2P12, RGS9BP, PELP1, AARS2
